Organism: Drosophila melanogaster
Source: FlyEnrichr library GO Biological Process 2018
Set type: genes annotated to a Gene Ontology biological process

Genes (33):
CG9010 Pfrx CG7362 CG11249 PyK CG7848 Menl-2 Pdk CG31075 Men CG2964 CG7069 Hex-A Mpc1 Hex-t1 Pgk PCB Pgi Pdp Men-b Acat1 Hex-C Gapdh2 Gapdh1 CG12229
Aldh Ald1 Menl-1 Tpi Hex-t2 CG9961 muc Pfk

Gene set: pyruvate metabolic process (GO:0006090)
